Compound: RO3308271-001
Species: Homo sapiens
Database: Probes & Drugs

Targets (8):
- JAK2 (Janus kinase 2): inhibitor; biochemical pActivity 6.31
- MAPKAPK2 (MAPK activated protein kinase 2): inhibitor; biochemical pActivity 7.87
- PIP4K2C (phosphatidylinositol-5-phosphate 4-kinase type 2 gamma): inhibitor; biochemical pActivity 5.88
- NLK (nemo like kinase): inhibitor; biochemical pActivity 5.91
- MAPK8 (mitogen-activated protein kinase 8): inhibitor; biochemical pActivity 6.04
- DCTPP1 (dCTP pyrophosphatase 1): inhibitor; biochemical pActivity 5.88
- MAPK9 (mitogen-activated protein kinase 9): inhibitor; biochemical pActivity 6.67
- MAPK14 (mitogen-activated protein kinase 14): inhibitor; biochemical pActivity 7.78
